Gene set: somite border
Species: Danio rerio
Database: FishEnrichr library Phenotype GeneRIF
Set type: genes linked to the term through PubMed papers that mention both

Genes (13):
- aplnra (apelin receptor a)
- cxcl12a (C-X-C motif chemokine ligand 12a)
- dlx3b (distal-less homeobox 3b)
- dlx4b (distal-less homeobox 4b)
- emx3 (empty spiracles homeobox 3)
- her1 (hairy-related 1)
- her12 (hairy-related 12)
- her15.2 (hairy and enhancer of split-related 15, tandem duplicate 2)
- her7 (hairy and enhancer of split related-7)
- itga5 (integrin subunit alpha 5)
- itgb1a (integrin subunit beta 1a)
- lbx2 (ladybird homeobox 2)
- rap1b (RAP1B, member of RAS oncogene family)
